Set: ATP generation from ADP (GO:0006757)
Species: Caenorhabditis elegans
Database: WormEnrichr library GO Biological Process 2018
Set type: genes annotated to a Gene Ontology biological process

Genes (13):
aldo-1, gpd-1, gpd-2, gpd-3, gpd-4, gpi-1, hxk-1, hxk-2, hxk-3, pgk-1, pyk-1, pyk-2, tpi-1
